GO0051593 response to folic acid
Homo sapiens, miEAA, miRWalk GO mature

microRNAs (63):
hsa-let-7a-5p, hsa-let-7e-5p, hsa-miR-1-3p, hsa-miR-103a-3p, hsa-miR-106b-3p, hsa-miR-124-3p, hsa-miR-125b-5p, hsa-miR-136-5p, hsa-miR-143-3p, hsa-miR-148a-3p, hsa-miR-149-5p, hsa-miR-153-3p, hsa-miR-15a-5p, hsa-miR-15b-5p, hsa-miR-16-5p, hsa-miR-17-5p, hsa-miR-181a-5p, hsa-miR-181b-5p, hsa-miR-181c-5p, hsa-miR-181d-5p, hsa-miR-182-5p, hsa-miR-18b-5p, hsa-miR-192-5p, hsa-miR-193b-3p, hsa-miR-195-5p,
hsa-miR-196b-5p, hsa-miR-200b-3p, hsa-miR-200c-3p, hsa-miR-204-5p, hsa-miR-20a-5p, hsa-miR-21-5p, hsa-miR-215-5p, hsa-miR-221-3p, hsa-miR-222-3p, hsa-miR-24-2-5p, hsa-miR-26a-5p, hsa-miR-26b-5p, hsa-miR-296-5p, hsa-miR-29a-3p, hsa-miR-29b-3p, hsa-miR-29c-3p, hsa-miR-30c-2-3p, hsa-miR-320a-3p, hsa-miR-324-5p, hsa-miR-335-5p, hsa-miR-34a-5p, hsa-miR-34b-3p, hsa-miR-34b-5p, hsa-miR-34c-5p, hsa-miR-365a-3p,
hsa-miR-375-3p, hsa-miR-423-5p, hsa-miR-429, hsa-miR-449a, hsa-miR-451a, hsa-miR-615-3p, hsa-miR-628-3p, hsa-miR-630, hsa-miR-652-3p, hsa-miR-7-5p, hsa-miR-92a-3p, hsa-miR-940, hsa-miR-96-5p
